Organism: Mus musculus
Source: miEAA, GO Annotations indirect mature

microRNAs (1):
mmu-miR-425-5p

microRNA set: protein localization to vacuolar membrane (GO:1903778)
